ICD10:G370
Homo sapiens, DISEASES (Jensen lab), knowledge channel; confidence from 1 to 5

Genes annotated directly (1):
- ABCD1 (ATP binding cassette subfamily D member 1): confidence 5, MedlinePlus
